PMC3154190__F5
Homo sapiens, Harmonizome dataset PFOCR Pathway Figure Associations 2024

Characterization of the MDSC Proteome Associated with Metastatic Murine Mammary Tumors Using Label-Free Mass Spectrometry and Shotgun Proteomics (Pathway Figure Optical Character Recognition, )

Study: PMC3154190
Link: https://pfocr.wikipathways.org/figures/PMC3154190__F5.html
Set type: pathway
Association: protein-pathway associations extracted from figures in published literature
Measurement: association by literature curation

Genes (32):
- ACTB (actin beta)
- ALOX15 (arachidonate 15-lipoxygenase)
- ANPEP (alanyl aminopeptidase, membrane)
- ANXA5 (annexin A5)
- APOE (apolipoprotein E)
- ARG1 (arginase 1)
- CAPN2 (calpain 2)
- CD2AP (CD2 associated protein)
- CLTA (clathrin light chain A)
- CREB1 (cAMP responsive element binding protein 1)
- CSTA (cystatin A)
- CTSB (cathepsin B)
- CUX1 (cut like homeobox 1)
- DAB2 (DAB adaptor protein 2)
- DNMT1 (DNA methyltransferase 1)
- GP1BA (glycoprotein Ib platelet subunit alpha)
- GP5 (glycoprotein V platelet)
- HIP1 (huntingtin interacting protein 1)
- HLA-B (major histocompatibility complex, class I, B)
- HLA-C (major histocompatibility complex, class I, C)
- LCN2 (lipocalin 2)
- LYZ (lysozyme)
- NOLC1 (nucleolar and coiled-body phosphoprotein 1)
- PF4 (platelet factor 4)
- PPBP (pro-platelet basic protein)
- PTK2B (protein tyrosine kinase 2 beta)
- RASA1 (RAS p21 protein activator 1)
- RHOB (ras homolog family member B)
- TGM2 (transglutaminase 2)
- THBS1 (thrombospondin 1)
- VAMP2 (vesicle associated membrane protein 2)
- VWF (von Willebrand factor)
